# increased susceptibility to chemically induced skin inflammation

Organism: Mus musculus
Source: Mouse Genome Informatics, Mammalian Phenotype annotations of single-gene genotypes

decreased dosage threshold or greater inflammatory response of the skin after topical application of chemical irritants

Genes whose perturbation gives this phenotype (3):
- Il36rn (interleukin 36 receptor antagonist): Il36rn<tm1Hblu>/Il36rn<tm1Hblu> PMID:29554104
- Kprp (keratinocyte expressed, proline-rich): Kprp<tm1Msug>/Kprp<+> PMID:30905808
- Pla2g4e (phospholipase A2, group IVE): Pla2g4e<em1Murm>/Pla2g4e<em1Murm> PMID:35478358

Identifier: MP:0012572
Parent terms: is a skin inflammation
